Organism: Homo sapiens
Source: ChEA3 tissue library, heart
Content: genes co-expressed with the factor in samples of this tissue

Co-expressed genes (300):
CALCRL, NFIB, BMPR2, VPS13B, TCF4, CD93, YTHDC2, NCOA1, GLCE, NR5A2, CNOT6L, RALGAPA1, EFCAB14, ERG, MYCT1, SHPRH, EMCN, UTRN, SULT1B1, FOXO1, IPO11, MGAT4A, PCNX1, ZC3H12C, LRRC70,
FAM124B, CARD8, TM4SF18, ZNF264, DDX18P5, GJA1P1, ADGRL4, CCDC66, TNRC18P1, AC003080.4, RP11-693N9.2, CAV1, PECAM1, FRYL, NFAT5, RP11-631M21.7, TAS2R20, RP11-426K3.1, AC007790.4, PREX2, RP13-210D15.8, ZNF808, VCPIP1, XPNPEP3, ABCE1,
SNTB2, RP11-775J23.2, RAB30, MTMR10, DDX60L, ARHGAP29, DDX6, GAREM1, LRCH3, HECW2, AC092881.1, PCNX4, MYCBP2, PTPRB, EFR3A, FBXL20, RSBN1L, GOLGA6L22, AKAP11, HSP90B2P, RP11-157L3.11, LATS1, PDS5A, RP11-192M23.1, RGR,
C3orf49, TAS2R31, NDUFA9P1, RBMS3, EXOC8, RASSF9, APC, MTND5P14, MTCYBP32, FAT4, NLK, RNF19A, RNF133, RP11-106E7.1, FCHO2, RP11-460N11.2, TAS2R10, PIK3CA, STYX, ZBED5, MTCYBP3, THSD7A, MTND4P23, DPY19L1, CADPS2,
RANBP2, DHX36, DOCK9, SECISBP2L, ATRX, AC012513.4, MTAP, TAF9BP1, RP1-224A6.8, RP4-814D15.2, HMGB3P9, RALGAPA2, ZNF585B, RP11-2H8.4, TRIM33, UNC80, FAM120C, AHCTF1, BDP1, OR11A1, WASHC4, TMOD2, HTR5BP, RP11-767L7.2, RP11-280O24.3,
SLC12A2, PLD1, RP11-445J14.1, RB1CC1, NUFIP2, RDX, AGBL3, LPP, CDH5, HNRNPA3P11, LNPEP, TMCC3, PARP14, DPRXP1, RFTN2, IMPG2, HECTD1, ZCCHC8, ZNF507, PEX26, ANKRD50, FOXN2, TAS2R14, RP11-170N16.2, ASXL2,
PP2D1, AC073109.2, DCAF13P3, ZBED6, INTU, MECOM, SCAF11, SOS1, PHC3, RP5-1049G16.4, ASH1L, RP11-456P18.2, RP11-512F24.1, LDB2, FGD4, STK3, ARFGEF1, WHAMMP2, HSPA8P19, RAC1P2, FAM180B, RPL9P32, HOOK3, FOXO3, ATP5MGL,
RPL7P18, LGALS8, RP4-591B8.2, RP11-173A8.2, MACF1, MAP2, MTND5P25, HNRNPA3P9, SSH2, SCOCP1, FOSL1P1, DNAJC13, LRRTM2, RP11-271C24.3, GAPDHP59, USF3, CDK17, ZNF562, SPATA2P1, PIK3CG, RP11-147I3.1, ZNF506, ZSCAN31, BRD10, RP11-30L15.4,
BMX, BTBD7, AP4S1, INO80D, SETX, SPRY3, FREM3, CYLC2, GIMAP8, MKLN1, ZNF407, SENP7, BNIP3P4, INSYN2A, RP11-182I10.2, ATP1B1P1, MAPK6P3, ZNF518B, AGO3, TFEC, RP11-451F14.1, ZNF962P, UBN2, AC083862.6, CBX5P1,
VPS26BP1, IPO8, RASGRP3, RP11-211A18.2, SLK, RPS23P8, ARHGEF12, PLCB1, NFIA, MTND4P16, CEP350, PRAMEF1, MC2R, KLF12, CD109, IL6STP1, ARID4A, GVINP1, PPARA, AC012066.1, PDS5B, MTATP6P15, SEC14L1, MEGF11, EEA1,
EXOSC3P1, HNRNPA1P10, REV3L, IMPG1, TM6SF1, NHSL2, ME2, HHIP, IRAK1BP1, HMGB3P10, TNPO1, FLI1, LRCH1, CLK4, RAPGEF2, FCF1P7, CTC-451P13.1, BLZF2P, ZFYVE16, PLEKHG1, RP4-814D15.1, AHNAK, EEF1A1P3, RPL29P11, SUMO2P1,
PHACTR2, CEP295NL, C8orf44, MAPRE1P1, RAPGEF5, GCC2, RP1-169K13.3, RAPGEF6, RP11-111F16.2, RP11-330C7.3, RBBP6, TACC1, OR7E2P, MTND6P5, HMGB3P14, CCDC50, AHI1, CYCSP45, RP11-54I5.1, TNRC6B, FNBP1L, OMG, ERVFRD-3, PSEN1, HNRNPA1P50

Transcription factor: ELK4 (ETS transcription factor ELK4)
